Organism: Homo sapiens
Source: Rat Genome Database disease ontology annotations
Evidence codes: IEP expression pattern

Genes annotated directly (1):
- CD79B (CD79b molecule): IEP PMID:10329919

Disease: splenic marginal zone lymphoma
A marginal zone B-cell lymphocyte located in the spleen comprised of B-cells in place of white pulp.
Identifier: DOID:0050750
Synonyms: splenic lymphoma with villous lymphocytes; splenic marginal zone B-cell lymphoma
Parent terms: is a marginal zone lymphoma; is a bone marrow cancer; is a spleen cancer
